Transcription factor: NR1I2 (nuclear receptor subfamily 1 group I member 2)
Species: Homo sapiens
Database: DoRothEA, low-confidence levels D and E
Confidence scale: A (highest, curated) to E (lowest, predicted from motifs or co-expression)

Confidence D, negative mode of regulation (5):
CCL2, NFKB1, NOD1, NOD2, RELA

Confidence D, positive mode of regulation (171):
SIGMAR1, CYP2C9, ZBTB20, TTC21A, PHLPP2, TTC7A, CYP2C8, LOC149837, MC2R, GOLGA1, THRSP, HIVEP3, FAM167A, TPM4, ZFYVE26, RAET1G, CSHL1, MICAL3, GRM1, ADAMTSL4, SHANK1, FOSL1, WDR6, THBS1, WDR48,
PTPRN2, CDH23, A2ML1, KCNV2, CLMP, RPS13, CYP2C19, RPL36AL, RGS6, IGLL3P, LMF1, PLEK2, ITPRIP, UGT1A1, VENTX, ZNF281, NFIC, ARNT2, KLF6, GATAD2A, PLEKHG2, CYP4F22, IL10, SYP, B4GALT1,
COPS3, SMS, CNBD1, DPF3, BCL9L, MYT1L, MUC6, TINCR, MTSS1, ARFGEF2, KDM8, SLC17A9, DBP, TNFRSF12A, SPHK2, BCL2L1, FOXP1, ALG1, PINX1, EIF2S1, PRICKLE3, SORBS2, LOC389705, PTAFR, FGF19,
TMEM50A, QRICH1, NDUFAF3, DALRD3, EFEMP2, BCL2, SNORD14A, TRIB2, MGAT2, AP1G1, ZFP36, HP, SLC43A1, TSSK6, ALG1L1P, SNX32, FOCAD, PLEKHA2, CA11, CEP112, SLC6A3, KLF2, CRCP, TAF2, LOC392452,
SMC5, ABCB1, SLC40A1, LOC401131, ATG4C, TNFRSF1A, MUS81, GALNT18, MAP2K1, SLC38A1, TUBB, CYP2B6, TNIP2, PRXL2A, LMAN2L, PRLR, TBC1D14, TMEM131L, ATXN2, ARAP3, GLDC, DPY19L1, CFL1, TTPA, CCM2L,
BBC3, GALT, TNRC6A, MED29, RAB3A, CYP3A4, NSMCE1, ARID3C, KCNG2, VAMP4, CYP7A1, KCNK5, KLHL29, BPHL, ARAP1, LRR1, ASS1, SLC25A42, PATJ, DDX60L, AURKB, CES1, NBPF15, RXRA, MTHFD1L,
PSAP, GADD45B, GALNT14, NPAS3, IMPDH2, SCNN1A, GORASP1, CYP4F12, DNAAF4, RASSF3, CORO1C, DNAAF2, MAP3K20, SGPP1, WSCD2, VAMP7, EEF2KMT, CYP3AP2, GH1, EIF2S2P1, PRKCZ
